Organism: Caenorhabditis elegans
Source: WormBase phenotype annotations
Further genes annotated only to more specific terms: 575

Genes whose perturbation gives this phenotype (177):
- abl-1: (allele) WBPaper00032243
- abtm-1: (RNAi) WBPaper00038292
- acs-1: (RNAi) WBPaper00038381
- agef-1: (RNAi) WBPaper00038381
- algn-2: (RNAi) WBPaper00038381
- ape-1: (RNAi) WBPaper00023909
- arp-11: (RNAi) WBPaper00038381
- atad-3: (RNAi) WBPaper00038381
- atp-1: (RNAi) WBPaper00038381
- atp-3: (RNAi) WBPaper00038381
- atp-4: (RNAi) WBPaper00038381
- bmk-1: (RNAi) WBPaper00023909
- bub-1: (RNAi) WBPaper00038381
- C11E4.6: (RNAi) WBPaper00038381
- C14C11.4 (CUB-like domain-containing protein): (RNAi) WBPaper00038381
- C16C8.14: (RNAi) WBPaper00023909
- C36A4.4: (RNAi) WBPaper00038381
- C56A3.8: (RNAi) WBPaper00038381
- cap-1 (F-actin-capping protein subunit alpha): (RNAi) WBPaper00038381
- cars-1: (RNAi) WBPaper00023909
- ccm-3: (RNAi) WBPaper00038381
- cct-1: (RNAi) WBPaper00038381
- cct-5: (RNAi) WBPaper00038381
- cct-6: (RNAi) WBPaper00038381
- cdc-26: (RNAi) WBPaper00038381
- ced-11: (allele) WB:WBVar00090569
- ced-9: (RNAi) WBPaper00023909
- cep-1: (RNAi) WBPaper00028398; (RNAi) WBPaper00004919; (RNAi) WBPaper00039885
- chc-1 (putative clathrin heavy chain 1): (RNAi) WBPaper00038381
- clec-149: (RNAi) WBPaper00023909
- clec-208: (RNAi) WBPaper00038381
- cmd-1: (RNAi) WBPaper00006299
- cogc-2: (RNAi) WBPaper00038381
- copd-1: (RNAi) WBPaper00038381
- cpb-3: (RNAi) WBPaper00023909
- cps-6: (RNAi) WBPaper00005857; (RNAi) WBPaper00036025
- crn-1: (RNAi) WBPaper00005857
- crn-2: (RNAi) WBPaper00005857
- crn-3: (RNAi) WBPaper00005857
- crn-4: (RNAi) WBPaper00005857
- crn-5: (RNAi) WBPaper00005857
- crn-6: (RNAi) WBPaper00005857
- cwf-19L2: (RNAi) WBPaper00038381
- cyn-13: (RNAi) WBPaper00005857
- dapk-1: (allele) WBPaper00033131
- dcr-1: (RNAi) WBPaper00036025
- dhc-3: (RNAi) WBPaper00038381
- dyn-1: (RNAi) WBPaper00038381
- efr-3 (Protein EFR3 homolog): (RNAi) WBPaper00038381
- egg-1: (RNAi) WBPaper00038381
- emc-2: (RNAi) WBPaper00038381
- epi-1: (RNAi) WBPaper00038381
- erfa-3 (GTP-eEF1A C-terminal domain-containing protein;Tr-type G domain-containing protein): (RNAi) WBPaper00038381
- etc-1 (E3 ubiquitin-protein ligase etc-1): (RNAi) WBPaper00038381
- etr-1: (RNAi) WBPaper00038381
- F01G10.9: (RNAi) WBPaper00038381
- F21D12.2 (uncharacterized protein): (RNAi) WBPaper00038381
- F22G12.3: (RNAi) WBPaper00038381
- F26C11.3: (RNAi) WBPaper00038381
- F28A10.1: (RNAi) WBPaper00023909
- F35C5.3: (RNAi) WBPaper00038381
- F46A8.3: (RNAi) WBPaper00038381
- fem-3: (allele) WBPaper00035521
- fog-1: (allele) WBPaper00035521
- gck-1: (RNAi) WBPaper00038381
- gfat-2: (RNAi) WBPaper00038381
- gla-3: (RNAi) WBPaper00023909; (RNAi) WBPaper00028398; (RNAi) WBPaper00044530
- gld-3: (RNAi) WBPaper00038381
- gst-5: (RNAi) WBPaper00023909
- hel-1: (RNAi) WBPaper00038381
- hrpr-1: (RNAi) WBPaper00038381
- icd-1: (RNAi) WBPaper00006037
- iff-1: (RNAi) WBPaper00038381
- ifg-1: (RNAi) WBPaper00049178
- ify-1: (RNAi) WBPaper00038381
- ints-4: (RNAi) WBPaper00038381
- ints-6: (RNAi) WBPaper00028418
- K11D12.6: (RNAi) WBPaper00023909
- kin-19: (RNAi) WBPaper00038381
- knl-2: (RNAi) WBPaper00038381
- let-502: (RNAi) WBPaper00038381
- let-526: (RNAi) WBPaper00038381
- let-754: (RNAi) WBPaper00038381
- lgc-46: (RNAi) WBPaper00038381
- mfsd-13.2: (RNAi) WBPaper00038381
- misc-1: (RNAi) WBPaper00038273
- mpz-4: (RNAi) WBPaper00023909
- mrps-10: (RNAi) WBPaper00038381
- mua-3: (RNAi) WBPaper00038381
- nhr-112: (RNAi) WBPaper00038381
- nhr-181: (RNAi) WBPaper00023909
- nhr-25: (RNAi) WBPaper00038381
- npp-20: (RNAi) WBPaper00038381
- nspb-1 (Nematode Specific Peptide family, group B): (RNAi) WBPaper00038381
- nspb-2: (RNAi) WBPaper00038381
- nspb-3: (RNAi) WBPaper00038381
- nspb-4: (RNAi) WBPaper00038381
- nspb-5: (RNAi) WBPaper00038381
- nssp-34: (RNAi) WBPaper00038381
- nuc-1: (RNAi) WBPaper00005857
- nud-1: (RNAi) WBPaper00038381
- oma-1: (RNAi) WBPaper00038381
- osg-1: (allele) WBPaper00046168
- paa-1: (RNAi) WBPaper00038381
- pap-1: (RNAi) WBPaper00038381
- pat-10: (RNAi) WBPaper00038381
- pat-3: (RNAi) WBPaper00038381
- pcn-1: (RNAi) WBPaper00038381
- perm-1: (RNAi) WBPaper00038381
- pgm-3: (RNAi) WBPaper00038381
- plk-1: (RNAi) WBPaper00038381
- pmk-3 (Mitogen-activated protein kinase pmk-3;mitogen-activated protein kinase): (RNAi) WBPaper00023909
- pod-1: (RNAi) WBPaper00038381
- ppk-1: (RNAi) WBPaper00038381
- R186.3: (RNAi) WBPaper00038381
- R186.8: (RNAi) WBPaper00038381
- rab-5: (RNAi) WBPaper00038381
- rad-50: (RNAi) WBPaper00023909
- rad-51: (RNAi) WBPaper00023909
- rfp-1: (RNAi) WBPaper00023909
- rike-1: (RNAi) WBPaper00038381
- rmd-1: (RNAi) WBPaper00038381
- rme-8: (RNAi) WBPaper00038381
- rnr-1: (RNAi) WBPaper00038381
- rnr-2: (RNAi) WBPaper00038381
- rpl-3: (RNAi) WBPaper00038381
- rpn-6.1: (RNAi) WBPaper00038381
- rpoa-2: (RNAi) WBPaper00044530
- sca-1: (RNAi) WBPaper00038381
- scc-2: (RNAi) WBPaper00040110
- sec-23: (RNAi) WBPaper00038381
- sec-61.A: (RNAi) WBPaper00038381
- ser-3 (G-protein coupled receptors family 1 profile domain-containing protein): (RNAi) WBPaper00023909
- slc-36.3: (RNAi) WBPaper00023909
- sly-1: (RNAi) WBPaper00038381
- sna-3: (RNAi) WBPaper00038381
- snr-1: (RNAi) WBPaper00038381
- spcs-1: (RNAi) WBPaper00038381
- sphk-1: (allele) WBPaper00032243
- spk-1: (RNAi) WBPaper00038381
- srlf-35: (RNAi) WBPaper00023909
- syx-5 (Putative syntaxin-5): (RNAi) WBPaper00038381
- T01C3.11: (RNAi) WBPaper00038381
- T02H6.3: (RNAi) WBPaper00038381
- T04A8.7: (RNAi) WBPaper00038381
- T05G5.17: (RNAi) WBPaper00038381
- T05H4.11: (RNAi) WBPaper00038381
- tat-1: (RNAi) WBPaper00030738
- tat-5: (RNAi) WBPaper00038381
- tbg-1: (RNAi) WBPaper00038381
- tbx-33: (RNAi) WBPaper00038381
- tfg-1: (RNAi) WBPaper00038381
- thoc-2: (RNAi) WBPaper00038381
- tomm-40 (Mitochondrial import receptor subunit TOM40 homolog): (RNAi) WBPaper00038381
- tpxl-1 (TPX2 domain-containing protein): (RNAi) WBPaper00038381
- trpp-3: (RNAi) WBPaper00038381
- ugt-34: (RNAi) WBPaper00023909
- ugt-35: (RNAi) WBPaper00023909
- unc-32: (RNAi) WBPaper00038381
- vab-15: (RNAi) WBPaper00038381
- vha-1 (V-type proton ATPase 16 kDa proteolipid subunit c 1): (RNAi) WBPaper00038381
- vha-10: (RNAi) WBPaper00038381
- vha-12: (RNAi) WBPaper00038381
- vha-13: (RNAi) WBPaper00038381
- vha-17: (RNAi) WBPaper00038381
- vha-19: (RNAi) WBPaper00038381
- vha-4: (RNAi) WBPaper00038381
- vha-9: (RNAi) WBPaper00038381
- vtip-1: (RNAi) WBPaper00038381
- xnp-1: (RNAi) WBPaper00038381
- Y23H5A.2 (Cnn_1N domain-containing protein;t-SNARE coiled-coil homology domain-containing protein): (RNAi) WBPaper00023909
- Y32G9B.1: (RNAi) WBPaper00038381
- Y51A2A.4: (RNAi) WBPaper00038381
- Y54F10AR.1: (RNAi) WBPaper00038381
- ZC247.1: (RNAi) WBPaper00038381
- ZC376.8: (RNAi) WBPaper00038381
- ZK686.3: (RNAi) WBPaper00038381

Phenotype: apoptosis variant
Animals exhibit variations in any processes that influence the programmed cell death pathway. Induction of the apoptotic pathway triggers the activity of proteolytic caspases, which in turn lead to the destruction of the cell.
Identifier: WBPhenotype:0000730
Parent terms: is a programmed cell death variant
Child terms with annotated genes: apoptosis reduced (264); apoptosis increased (169); apoptosis protracted (5); cell corpse number variant (337); engulfment variant (122); cell death sexually dimorphic variant (9); mutagen induced apoptosis variant (43); apoptotic cell shedding variant (1); starvation induced apoptosis variant (1); apoptotic DNA degradation defective (2); ectopic apoptosis (1); cell corpse degradation variant (28)
